Gabazine
Homo sapiens, DSigDB

Evidence: ChEMBL activity

Targets (3):
- CYP2C19 (cytochrome P450 family 2 subfamily C member 19): Potency 158.5 nM; AC50 158.49 nM
- CYP2C9 (cytochrome P450 family 2 subfamily C member 9): AC50 3162.28 nM; Potency 3162.3 nM
- CYP2D6 (cytochrome P450 family 2 subfamily D member 6 (gene/pseudogene)): AC50 3981.07 nM; Potency 3981.1 nM
